PURB (purine rich element binding protein B)
Homo sapiens, ChEA3 tissue library, liver

Content: genes co-expressed with the factor in samples of this tissue

Co-expressed genes (300):
FKTN, GTF3C4, TP53BP1, MTX3, SACS, SYNCRIP, FZD6, CAMSAP2, CAMSAP1, ITPRID2, TEAD1, ZFP91, KIRREL1, SPRED1, TNPO1, IPO7, BMPR2, UBXN7, TRIO, SVIL, PAFAH1B1, YWHAG, SIX4, HECTD2, SOCS5,
CCNT1, BTBD1, DYNC1H1, RCOR1, ANKIB1, COL5A2, RLIM, AKAP11, RP11-317B17.4, ICE1, SMAD3, CEP170, GLI2, RYK, SLC20A1, EPG5, KIF13A, GNB4, KPNA4, DDX6, ATP7A, FRMD6, APAF1, TIMP2, RBM27,
DCBLD2, NIBAN2, BAZ1B, QSER1, PRKCI, RC3H2, PRKD3, SDK1, ABCC1, SEPTIN2, LIMA1, TTL, RASSF8, TRPC1, SPIN1, ZNF510, ETF1, TRIP12, CDK13, HRH1, EDIL3, OTUD4, DYNC1LI2, IPO8, NES,
NF1, SEPTIN11, ZMAT3, ADGRB2, RABEP1, SYNJ1, NAA25, FSTL1, PYGO1, SLC4A7, SIX1, RP1-290F12.3, ZNF507, EPHB2, IFNE, RNF169, AP2B1, UBP1, SNTB2, NOM1, SECISBP2L, RASA1, ZFR, TRERF1, PIANP,
GALNT5, TWIST2, TSLIG3B, EEIG2, DPP8, CLIC4, KIAA0753, EYA4, ZSWIM6, TENM4, LOXL2, GDF11, SLK, KCTD9, UBE3C, LTBP1, BDKRB2, SOCS4, BRAF, TMEM131, PALM2AKAP2, AC011330.5, NUP153, ADAM19, AFAP1,
E2F7, IREB2, GNG12, PRKCA, SHC3, EPB41L2, KITLG, SMAD5, PHLDA1, RBMS2, PTPN14, SMURF2, GJC1, TRRAP, COL12A1, DDX42, STRN, RALGAPB, SH3RF3, SPTAN1, TMX3, CSDE1, TASOR, INSYN2B, RP11-989E6.13,
ZNF621, ZKSCAN8, CAPRIN1, SYNC, ADAM9, ITGA2, ZBTB6, DZIP1, CACNA2D1, CLTC, PKN2, CAND1, RP11-686D22.7, RABGAP1, CDK6, EPC2, NTM, TMEM237, WDR47, WDR26, LRRC17, RBAK, ADAM17, DYNC2H1, CPSF6,
DOCK1, OSTCP1, DENND5A, ZNF697, TNKS, MICAL2, ZMYM4, ABL1, ZNF354C, G3BP2, TCF12, PICALM, LANCL1, ARHGAP23, PALLD, NAV1, MTMR9, DDR2, FEM1B, RGS20, NCS1, GSK3B, CSTF2T, RAB3GAP1, NALF1,
KLHL9, TMTC1, PAMR1, RANBP2, FAM168B, TWSG1, WWTR1, TNC, DSEL, RNF145, MIB1, AHCTF1, FLNA, CPA4, DYRK1A, CHN1, PARVA, PCYT1A, GNA12, HERC4, ESYT2, SMARCA5, RBFOX2, PTAR1, DHX40,
FOXD1, POP1, ZDBF2, LTBP2, ATP13A3, PGAP1, PPM1AP1, VIRMA, NRP1, RAB23, TMX2P1, ZFC3H1, NCR3LG1, KHDRBS1, CCDC136, TASOR2, XPO1, RP11-579D7.8, HYCC1, PCDHGA11, RUNX1, ANKRD52, HOXB5, MPRIP, CCDC14,
NSD1, RAI14, SCRN1, TTC3, AFF4, RP11-598P20.3, CBX1, UACA, TMEM35A, MAMDC2, PKD2, FOXK1, PIP5K1A, CBL, RANBP6, WDR35, CHD3, GPSM1, AXL, RP11-64K10.1, MYOF, COPG2, CHIC1, EXOC4, FGF2,
ZBTB38, SENP3, USP22, E2F3, GTF2A1, PCDHGB7, MAP4, SUZ12, DHX15, UBE2E1, ACAP2, MAP3K7, NFIX, SYNJ2, ECPAS, ETV3, VN1R83P, ARHGAP21, CNOT6, SRSF1, ATP2B1, KPNB1, SF3B3, FXR1, SEPTIN10
